Organism: Homo sapiens
Source: Alliance of Genome Resources disease annotations
Evidence codes: IAGP association of genotype and phenotype; IDA direct assay; IEA electronic annotation; IEP expression pattern; IMP mutant phenotype

Associated genes (72):
- CCL17 (C-C motif chemokine ligand 17): marker via orthology, IEA based on Ccl17 (Rno)
- FCGR1A (Fc gamma receptor Ia): marker, IEP PMID:27240938
- ACE (angiotensin I converting enzyme): implicated, IMP PMID:19455553; IMP PMID:20051911 | marker, IEP PMID:17727310
- HBB (hemoglobin subunit beta): implicated, IDA PMID:38296292
- CXCL1 (C-X-C motif chemokine ligand 1): marker via orthology, IEA based on Cxcl1 (Rno), Cxcl3 (Rno)
- HMOX1 (heme oxygenase 1): implicated, IAGP PMID:16582079
- IL1B (interleukin 1 beta): marker via orthology, IEA based on Il1b (Rno) | marker, IEP PMID:19825784
- IL32 (interleukin 32): marker, IEP PMID:32860786
- CCL7 (C-C motif chemokine ligand 7): marker, IEP PMID:15191918
- MIR20A (microRNA 20a): marker, IEP PMID:29115456
- CYP2E1 (cytochrome P450 family 2 subfamily E member 1): implicated, IAGP PMID:15928955
- SFTPD (surfactant protein D): implicated, IMP PMID:17925426 | marker, IEP PMID:18266831
- F3 (coagulation factor III, tissue factor): marker, IEP PMID:35597450
- IL1A (interleukin 1 alpha): marker via orthology, IEA based on Il1a (Rno)
- CD68 (CD68 molecule): marker via orthology, IEA based on Cd68 (Rno)
- IRF5 (interferon regulatory factor 5): marker, IEP PMID:29847542
- CCL13 (C-C motif chemokine ligand 13): implicated via orthology, IEA based on Ccl11 (Rno)
- MUC2 (mucin 2, oligomeric mucus/gel-forming): implicated via orthology, IEA based on Muc2 (Rno)
- IL18 (interleukin 18): marker, IEP PMID:15955140 | marker via orthology, IEA based on Il18 (Rno)
- CXCL9 (C-X-C motif chemokine ligand 9): marker, IEP PMID:17052299
- CCR7 (C-C motif chemokine receptor 7): marker, IEP PMID:16394278
- CYP1A1 (cytochrome P450 family 1 subfamily A member 1): implicated, IAGP PMID:15928955
- FCGR3A (Fc gamma receptor IIIa): implicated, IAGP PMID:20423913
- CRP (C-reactive protein): marker, IEP PMID:21439658; IEP PMID:21258955
- ABO (ABO, alpha 1-3-N-acetylgalactosaminyltransferase and alpha 1-3-galactosyltransferase): implicated, IAGP PMID:4375858
- MIF (macrophage migration inhibitory factor): implicated, IAGP PMID:19346297
- CD14 (CD14 molecule): marker, IEP PMID:20302606; IEP PMID:33676085
- TNC (tenascin C): marker, IEP PMID:19721293
- SLC11A2 (solute carrier family 11 member 2): implicated via orthology, IEA based on Slc11a2 (Rno)
- CXCL3 (C-X-C motif chemokine ligand 3): marker via orthology, IEA based on Cxcl1 (Rno), Cxcl3 (Rno)
- GC (GC vitamin D binding protein): marker, IEP PMID:21136918
- VDR (vitamin D receptor): implicated, IAGP PMID:25367052
- FTO (FTO alpha-ketoglutarate dependent dioxygenase): implicated, IAGP PMID:27118560
- SFTPA1 (surfactant protein A1): marker, IEP PMID:8542113
- MUC1 (mucin 1, cell surface associated): marker, IEP PMID:11802251
- CCL11 (C-C motif chemokine ligand 11): implicated via orthology, IEA based on Ccl11 (Rno)
- GRP (gastrin releasing peptide): marker, IEP PMID:30146822
- ITGA4 (integrin subunit alpha 4): implicated via orthology, IEA based on Itga4 (Rno)
- MBL2 (mannose binding lectin 2): marker, IEP PMID:15249448; IEP PMID:18988662
- CCL2 (C-C motif chemokine ligand 2): marker via orthology, IEA based on Ccl2 (Rno)
- NOS3 (nitric oxide synthase 3): marker via orthology, IEA based on Nos3 (Rno)
- IKBKB (inhibitor of nuclear factor kappa B kinase subunit beta): implicated via orthology, IEA based on Ikbkb (Rno)
- SERPINE1 (serpin family E member 1): implicated, IAGP PMID:19387177 | marker, IEP PMID:20473240
- IL13RA2 (interleukin 13 receptor subunit alpha 2): marker, IEP PMID:15161635
- SFTPB (surfactant protein B): implicated, IMP PMID:16024721
- IL1RN (interleukin 1 receptor antagonist): implicated, IDA PMID:16369129; IAGP PMID:18838927 | marker via orthology, IEA based on Il1rn (Rno)
- LBP (lipopolysaccharide binding protein): marker, IEP PMID:23770787; IEP PMID:22348735; IEP PMID:33676085
- CALCA (calcitonin related polypeptide alpha): marker, IEP PMID:23770787
- C5 (complement C5): implicated, IDA PMID:3631740
- ALB (albumin): marker, IEP PMID:23286966
- EDN1 (endothelin 1): marker, IEP PMID:20529344
- C3 (complement C3): implicated via orthology, IEA based on C3 (Rno)
- ADRB2 (adrenoceptor beta 2): implicated via orthology, IEA based on Adrb2 (Rno)
- MPO (myeloperoxidase): marker via orthology, IEA based on Mpo (Rno)
- TMEM18 (transmembrane protein 18): implicated, IAGP PMID:27118560
- ICAM1 (intercellular adhesion molecule 1): marker via orthology, IEA based on Icam1 (Rno)
- REG3A (regenerating family member 3 alpha): implicated via orthology, IEA based on Reg3b (Rno)
- NFKBIA (NFKB inhibitor alpha): implicated, IAGP PMID:31683054
- REG3G (regenerating family member 3 gamma): implicated via orthology, IEA based on Reg3b (Rno)
- CD163 (CD163 molecule): marker, IEP PMID:26339412
- SOD3 (superoxide dismutase 3): implicated, IDA PMID:16842247
- DEFB1 (defensin beta 1): marker, IEP PMID:17000097
- ITGB2 (integrin subunit beta 2): implicated via orthology, IEA based on Itgb2 (Rno)
- NOS2 (nitric oxide synthase 2): marker via orthology, IEA based on Nos2 (Rno)
- IL10 (interleukin 10): marker, IEP PMID:22348735; IEP PMID:20595152
- CXCL2 (C-X-C motif chemokine ligand 2): marker via orthology, IEA based on Cxcl1 (Rno), Cxcl2 (Rno), Cxcl3 (Rno)
- CCL22 (C-C motif chemokine ligand 22): marker via orthology, IEA based on Ccl22 (Rno)
- TGFB1 (transforming growth factor beta 1): marker, IEP PMID:19181604
- CXCL5 (C-X-C motif chemokine ligand 5): marker, IEP PMID:18410262
- IL6 (interleukin 6): marker, IEP PMID:20595152; IEP PMID:22348735
- IL13 (interleukin 13): marker, IEP PMID:19695190
- TNFRSF1B (TNF receptor superfamily member 1B): implicated, IDA PMID:18664626; IAGP PMID:20811626

Shown not to apply (1):
- IL1RN : not implicated, IAGP PMID:19900796

Further genes annotated to more specific terms (40):
- HLA-DQB1 (major histocompatibility complex, class II, DQ beta 1)
- IL33R (interleukin 33 receptor)
- TLR9 (toll like receptor 9)
- MTOR (mechanistic target of rapamycin kinase)
- CX3CL1 (C-X3-C motif chemokine ligand 1)
- TLR5 (toll like receptor 5)
- FN1 (fibronectin 1)
- TNF (tumor necrosis factor)
- ITGB3 (integrin subunit beta 3)
- DEFB4A (defensin beta 4A)
- MMP9 (matrix metallopeptidase 9)
- KEAP1 (kelch like ECH associated protein 1)
- CAT (catalase)
- TLR2 (toll like receptor 2)
- IL17F (interleukin 17F)
- CCL4 (C-C motif chemokine ligand 4)
- SFTPA2 (surfactant protein A2)
- SCGB1A1 (secretoglobin family 1A member 1)
- CYP2J2 (cytochrome P450 family 2 subfamily J member 2)
- SFTPC (surfactant protein C)
- CCL5 (C-C motif chemokine ligand 5)
- HLA-DQB2 (major histocompatibility complex, class II, DQ beta 2)
- GALC (galactosylceramidase)
- ADA (adenosine deaminase)
- CHI3L1 (chitinase 3 like 1)
- VCAM1 (vascular cell adhesion molecule 1)
- CTSS (cathepsin S)
- AZIN1 (antizyme inhibitor 1)
- SELP (selectin P)
- TLR6 (toll like receptor 6)
- HP (haptoglobin)
- PECAM1 (platelet and endothelial cell adhesion molecule 1)
- TNFRSF1A (TNF receptor superfamily member 1A)
- TREM1 (triggering receptor expressed on myeloid cells 1)
- PDPN (podoplanin)
- CSF3 (colony stimulating factor 3)
- CXCR2 (C-X-C motif chemokine receptor 2)
- GRK2 (G protein-coupled receptor kinase 2)
- CSF2 (colony stimulating factor 2)
- F2 (coagulation factor II, thrombin)

Disease: pneumonia
A lung disease that involves lung parenchyma or alveolar inflammation and abnormal alveolar filling with fluid (consolidation and exudation). It results from a variety of causes including infection with bacteria, viruses, fungi or parasites, and chemical or physical injury to the lungs. It is accompanied by fever, chills, cough, and difficulty in breathing.
Identifier: DOID:552
Synonyms: acute pneumonia; Experimental Lung Inflammation; experimental lung inflammations; Lobar Pneumonia; Lobar Pneumonias; Lung Inflammation
Parent terms: is a lung disease; is a Inflammation; is a Respiratory Tract Infections
Child terms with annotated genes: viral pneumonia (6); pneumocystosis (8); bronchopneumonia (2); idiopathic interstitial pneumonia (10); toxic pneumonitis (12); bacterial pneumonia (40)
